microRNA set: AP000783.2
Species: Homo sapiens
Database: miEAA, NPInter mature

microRNAs (1):
- hsa-miR-106a-3p
